Organism: Drosophila melanogaster
Source: Alliance of Genome Resources curated wild-type expression

Genes expressed here (1):
- Ir40a (Ionotropic receptor 40a): (adult stage, in situ reporter) PMID:28621663

Structure: antennal lobe glomerulus VP1
Ventro-posterior glomerulus of the adult antennal lobe. It is located dorsomedial to glomerulus VP3, dorsoposterior to glomerulus V. Three of these can be distinguished based on innervation patterns of sensory and projection neurons (Marin et al., 2020).
Identifier: FBbt:00003927
Synonyms: antennal glomerulus VP1; column glomerulus
Parent terms: is a antennal lobe glomerulus VP
